Organism: Arabidopsis thaliana
Source: Gene Ontology annotations
Aspect: biological process
Evidence codes: IDA direct assay; IMP mutant phenotype

Genes annotated directly (3):
- ECA1 (ER-type Ca2+-ATPase 1): acts upstream of or within, IMP PMID:12226493; IMP PMID:9238019
- MTP11 (Cation efflux family protein): acts upstream of or within, IMP PMID:17494768; IDA PMID:17559518
- SAP10 (stress-associated protein 10): acts upstream of or within, IMP PMID:21695274

Further genes annotated to more specific terms (1):
- NRAMP2 (NRAMP metal ion transporter 2)

GO term: response to manganese ion
Any process that results in a change in state or activity of a cell or an organism (in terms of movement, secretion, enzyme production, gene expression, etc.) as a result of a manganese ion stimulus.
Identifier: GO:0010042
Synonyms: response to manganese
Parent terms: is a response to metal ion
Child terms with annotated genes: cellular response to manganese ion (1)
